Organism: Homo sapiens
Source: Enrichr library Jensen TISSUES
Set type: genes or proteins expressed in a tissue or cell type
Resource: http://tissues.jensenlab.org/

Genes (12):
CCHCR1 CSTA DSC1 DSC3 DSG1 FLG HRNR KRT1 KRT10 LORICRIN PSORS1C1 TCF19

Gene list: Upper_epidermis
